Organism: Homo sapiens
Source: miEAA, GO Annotations indirect mature

microRNAs (24):
- hsa-miR-1224-3p
- hsa-miR-124-3p
- hsa-miR-2355-3p
- hsa-miR-329-3p
- hsa-miR-362-3p
- hsa-miR-3909
- hsa-miR-3941
- hsa-miR-4269
- hsa-miR-4330
- hsa-miR-4789-3p
- hsa-miR-4789-5p
- hsa-miR-500b-3p
- hsa-miR-5582-5p
- hsa-miR-5589-3p
- hsa-miR-603
- hsa-miR-6715b-5p
- hsa-miR-676-3p
- hsa-miR-6768-5p
- hsa-miR-6784-3p
- hsa-miR-6800-3p
- hsa-miR-6852-3p
- hsa-miR-6862-3p
- hsa-miR-8485
- hsa-miR-877-3p

microRNA set: virus maturation (GO:0019075)
